Gene set: Cancer Stem cell:Ovary
Species: Homo sapiens
Database: Enrichr library CellMarker Augmented 2021
Set type: marker genes of a cell type
Resource: http://biocc.hrbmu.edu.cn/CellMarker/

Genes (15):
PROM1, ALDH1A2, NES, CD44, ALDH1A1, ABCG2, EPCAM, CD24, KIT, MYD88, POU5F1, ALDH1A3, NANOG, BMI1, SOX2
